GO term: nuclear pore cytoplasmic filaments
Species: Saccharomyces cerevisiae S288C
Database: Gene Ontology annotations
Description: Filamentous extensions on cytoplasmic face of the nuclear pore complex (NPC). In S. cerevisiae, Nup159p, Nup82p, and Nup42p contribute to the cytoplasmic filaments. In vertebrates, Nup358 is a major component.
Identifier: GO:0044614
Synonyms: cytoplasmic fibers of the NPC; cytoplasmic fibers of the nuclear pore complex
Parent terms: is a nuclear protein-containing complex; part of nuclear pore
Aspect: cellular component
Evidence codes: IBA biological aspect of ancestor; IDA direct assay

Genes annotated directly (11):
- SAC3 (Sac3p): part of, IDA PMID:12631707
- NUP2 (nucleoporin NUP2): part of, IDA PMID:11425876
- GLE1 (nucleoporin GLE1): part of, IDA PMID:10610322; IBA
- DBP5 (ATP-dependent RNA helicase DBP5): part of, IDA PMID:10610322
- NUP42 (FG-nucleoporin NUP42): part of, IDA PMID:10610322; IDA PMID:10684247
- NUP82 (linker nucleoporin NUP82): part of, IDA PMID:10684247; IDA PMID:9736720
- NUP49 (FG-nucleoporin NUP49): part of, IBA
- NUP116 (FG-nucleoporin NUP116): part of, IDA PMID:14960378; IBA
- NUP100 (FG-nucleoporin NUP100): part of, IBA
- NUP159 (FG-nucleoporin NUP159): part of, IDA PMID:10684247; IDA PMID:14960378; IBA
- NUP145 (nucleocytoplasmic transporter NUP145): part of, IBA
